Organism: Homo sapiens
Source: DSigDB
Evidence: PubChem bioassay activity

Targets (2):
- AHR (aryl hydrocarbon receptor): AhR Potency (uM) 63.8977 uM; Potency 67.6838 uM
- ESR1 (estrogen receptor 1): Potency 34.3762 uM

Compound: triacetin
